Organism: Saccharomyces cerevisiae S288C
Source: Gene Ontology annotations
Aspect: molecular function
Evidence codes: IBA biological aspect of ancestor; IDA direct assay; IEA electronic annotation; IMP mutant phenotype; NAS non-traceable author statement

Genes annotated directly (39):
- POL1 (DNA-directed DNA polymerase alpha catalytic subunit POL1): enables, IBA
- ORC2: enables, IDA PMID:16824194; IDA PMID:9288745; IBA
- SIR3 (chromatin-silencing protein SIR3): enables, IDA (part of negative regulation of DNA replication) PMID:29795547; IBA
- BMH2 (14-3-3 family protein BMH2): enables, IDA PMID:12167636; IEA
- ORC6: enables, IDA PMID:16824194
- ORC4: enables, IDA PMID:16824194; IBA
- MCM2 (MCM DNA helicase complex subunit MCM2): enables, IDA PMID:11756674; IDA PMID:16824194; IEA
- ORC5: enables, IDA PMID:16824194; IBA
- MCM7: enables, IDA PMID:11756674; IDA PMID:16824194; IDA PMID:9288745; IEA
- ADE12 (adenylosuccinate synthase): enables, IDA PMID:8706758
- SIR2 (NAD-dependent histone deacetylase SIR2): enables, IDA PMID:29795547
- SLD2 (Sld2p): enables, IDA PMID:21109535; IMP PMID:21109535; IBA
- MCM4 (MCM DNA helicase complex subunit MCM4): enables, IDA PMID:11756674; IDA PMID:16824194; IEA
- SKP1 (SCF ubiquitin ligase subunit SKP1): enables, IDA PMID:16421250
- SUM1 (Sum1p): enables, IDA PMID:16077008
- CSM2 (Csm2p): enables, IDA PMID:39838174
- MCM5 (MCM DNA helicase complex subunit MCM5): enables, IDA PMID:11756674; IDA PMID:16824194; IEA
- FKH2 (forkhead family transcription factor FKH2): enables, IDA PMID:22265405; IDA PMID:24504085; IEA
- DBF4 (protein serine/threonine kinase activating protein DBF4): enables, IDA PMID:8066465
- TAH11 (Tah11p): enables, IDA PMID:16824194
- MCM3 (MCM DNA helicase complex subunit MCM3): enables, IDA PMID:11756674; IDA PMID:16824194; IEA
- MCM10 (Mcm10p): enables, IDA PMID:10783164; IDA PMID:15494305; IBA
- CDC53 (cullin CDC53): enables, IDA PMID:16421250
- ADK1 (adenylate kinase ADK1): enables, IDA (part of pre-replicative complex assembly) PMID:20659900
- MCM6 (MCM DNA helicase complex subunit MCM6): enables, IDA PMID:11756674; IDA PMID:16824194; IEA
- MCM1 (transcription factor MCM1): enables, IDA PMID:12473677
- DIA2 (DNA-binding SCF ubiquitin ligase subunit DIA2): enables, IDA PMID:16421250
- CLF1 (Clf1p): enables, IDA PMID:11973290
- ABF1 (DNA-binding protein ABF1): enables, IDA PMID:16824194; IDA PMID:3281162
- RAD53 (serine/threonine/tyrosine protein kinase RAD53): enables, IDA PMID:16816422; IEA
- BRE1 (E3 ubiquitin-protein ligase BRE1): enables, IDA PMID:23103252
- HSP60 (chaperone ATPase HSP60): enables, IDA PMID:10869431
- ORC1: enables, IDA PMID:16824194; IBA; IEA
- FKH1 (forkhead family transcription factor FKH1): enables, IDA PMID:22265405; IDA PMID:24504085; IEA
- BMH1 (14-3-3 family protein BMH1): enables, IDA PMID:12167636; IEA
- CDC45: enables, IDA PMID:12019222; IBA
- ORC3: enables, IDA PMID:16824194; IBA
- CDC6 (AAA family ATPase CDC6): enables, IDA PMID:16824194; IDA PMID:9288745; IBA
- RIF1 (DNA-binding protein RIF1): enables, IDA PMID:30104203

Complexes and other annotated entities (3):
- Nuclear origin recognition complex: enables, NAS PMID:27148210
- MCM complex: enables, IDA PMID:20484375
- CHL1-CTF4 complex: enables, NAS PMID:27397686

GO term: DNA replication origin binding
Binding to a DNA replication origin, a unique DNA sequence of a replicon at which DNA replication is initiated and proceeds bidirectionally or unidirectionally.
Identifier: GO:0003688
Parent terms: is a sequence-specific double-stranded DNA binding
